Phenotype: decreased size of the lens fiber cell mass
Species: Xenopus laevis
Database: Xenbase phenotype annotations
Description: An abnormal reduction in the size of the lens fiber cell mass.
Identifier: XPO:0129329
Synonyms: abnormally small lens fiber cell mass

Genes whose perturbation gives this phenotype (2):
- smarca5.L (SNF2 related chromatin remodeling ATPase 5 L homeolog): morpholino injection PMID:16169710
- smarca5.S (SNF2 related chromatin remodeling ATPase 5 S homeolog): morpholino injection PMID:16169710
